# polyamine metabolic process

Organism: Mus musculus
Source: miEAA, miRPathDB GO Biological process mature

microRNAs (4):
- mmu-miR-5124a
- mmu-miR-764-3p
- mmu-miR-540-5p
- mmu-miR-5110
